Gene set: GOBP_LIPOPROTEIN_LOCALIZATION
Species: Mus musculus
Database: MSigDB 2026.2.Mm, GO biological process
Description: lipoprotein localization
Exact source: GO:0044872

Members (25):
Mia3, Apoe, Vmp1, Zdhhc17, Fabp1, Apobec1, Lrp2, Mia2, Unc119b, Apoc2, Rxra, Tmem97, Cubn, Msr1, Mttp, Cd36, Apob, Surf4, Sar1b, Zdhhc3, Pgrmc1, Unc119, Pparg, Lsr, Apoc3
